microRNA set: septin cytoskeleton organization (GO:0032185)
Species: Homo sapiens
Database: miEAA, GO Annotations indirect mature

microRNAs (73):
hsa-miR-4476 hsa-miR-4257 hsa-miR-6893-3p hsa-miR-520e-3p hsa-miR-483-5p hsa-miR-143-5p hsa-miR-8078 hsa-miR-3157-5p hsa-miR-3135b hsa-miR-197-3p hsa-miR-519a-3p hsa-miR-383-3p hsa-miR-3944-5p hsa-miR-500b-3p hsa-miR-519c-3p hsa-miR-1303 hsa-miR-520f-3p hsa-miR-6865-3p hsa-miR-302a-3p hsa-miR-4290 hsa-miR-302e hsa-miR-520b-3p hsa-miR-519b-3p hsa-miR-372-3p hsa-miR-3977
hsa-miR-4804-3p hsa-miR-302c-3p hsa-miR-411-5p hsa-miR-193b-5p hsa-miR-520c-3p hsa-miR-4423-5p hsa-miR-6089 hsa-miR-4430 hsa-miR-5698 hsa-miR-3917 hsa-miR-3065-3p hsa-miR-4716-5p hsa-miR-370-3p hsa-miR-1208 hsa-miR-373-3p hsa-miR-3664-5p hsa-miR-520a-3p hsa-miR-122-3p hsa-miR-6501-5p hsa-miR-1976 hsa-miR-1304-3p hsa-miR-4279 hsa-miR-1265 hsa-miR-504-3p hsa-miR-6876-5p
hsa-miR-302d-3p hsa-miR-744-3p hsa-miR-1470 hsa-miR-122-5p hsa-miR-320a-3p hsa-miR-520d-3p hsa-miR-6755-3p hsa-miR-4284 hsa-miR-302b-3p hsa-miR-3615 hsa-miR-6499-3p hsa-miR-2392 hsa-miR-6871-3p hsa-miR-3652 hsa-miR-367-5p hsa-miR-4720-3p hsa-miR-6832-5p hsa-miR-7156-3p hsa-miR-1183 hsa-miR-1267 hsa-miR-3137 hsa-miR-6847-5p hsa-miR-4639-3p
